# phospholipid:diacylglycerol acyltransferase activity

Organism: Saccharomyces cerevisiae S288C
Source: Gene Ontology annotations
Aspect: molecular function
Evidence codes: EXP inferred from experiment; IBA biological aspect of ancestor; IDA direct assay; IEA electronic annotation; IMP mutant phenotype; ISO sequence orthology; RCA reviewed computational analysis

Catalysis of the reaction: a glycerophospholipid + a 1,2-diacyl-sn-glycerol = a monoacylglycerophospholipid + a triacyl-sn-glycerol.

Genes annotated directly (1):
- LRO1 (phospholipid:diacylglycerol acyltransferase): enables, IDA PMID:10747858; IMP PMID:10829075; EXP PMID:18037386; EXP PMID:30706417; 4 more

Identifier: GO:0046027
Parent terms: is a acyltransferase activity, transferring groups other than amino-acyl groups
